Transcription factor: TIGD6 (tigger transposable element derived 6)
Species: Homo sapiens
Database: ChEA3 tissue library, breast
Content: genes co-expressed with the factor in samples of this tissue

Co-expressed genes (300):
RP11-622C24.1, TRPC5, RPS6P12, RP11-678D18.1, ASS1P11, OR4K1, MTND2P7, RP11-14C10.2, CICP8, NENFP1, AVPR1B, RP11-39H3.1, RP11-48B3.2, RP11-80I15.1, CTC-457E21.7, AF241726.2, RP11-572H4.1, MTCO1P49, RP11-434J24.2, ZNF123P, CLDND2, OR52B3P, HNRNPABP1, COPS5P1, AC073143.1,
CTD-2057J6.1, RP11-63E5.1, RP11-577N1.2, RP11-540B6.2, RP11-413E6.2, OR2F2, RP11-12D5.2, AC139712.2, ARL13A, JKAMPP1, RP11-79L9.2, WFDC1, OR55B1P, RP11-655M14.14, RP3-378P9.1, POU3F4, PHB1P17, RPL35AP, RHOXF2B, GAL3ST3, PLCE1P1, CTD-2355J17.2, FAM90A8, RP11-19P22.7, OR4A11P,
LDLRAD1, RP11-83M16.1, SIGLECL1, SOD1P2, KCNJ13, RP11-170N16.1, VSIG8, FAM90A25P, IGHVII-65-1, RP3-378P9.2, ALPG, NOA1, RP11-598O8.1, RP11-366M4.17, AZGP1P2, RP11-123C5.5, RP11-114M5.3, CINP, AC006133.7, RP3-380C13.2, RP11-107P7.1, RP11-823P9.3, TATDN2, RP11-435F13.2, TEX38,
SLC39A2, C16orf46, RP11-748L13.2, SETP20, EMC9, ACTRT2, LLNLR-271C9.1, TCP10L2, ARID3C, ZNF80, EIF4A2P5, RPL21P6, CTC-360J11.4, GAS2L1P2, NPRL2, RP11-114M5.1, ITK, RSL24D1P5, SETP6, OLIG2, NPHS2, RPL7P46, FAM47DP, DNAJB5, PRSS54,
RP11-1O7.1, SMTNL2, ST13P12, RP11-435I3.1, RP11-11M20.2, RPL12P8, PRDX3P1, TCP10L, ST13P10, CDC42P4, RPL23AP34, IGKV2D-19, RPL35AP3, EPO, KB-1683C8.1, PYHIN5P, TEX13C, CFAP73, RP11-308D16.1, ARIH2, SNX29P1, KRABD2, U82671.8, NPIPA5, RP11-456J20.2,
OR5W2, RP11-180P8.5, PRAMEF34P, PSMA2P1, FOXD4L3, TRAV17, RPS8P3, STX8, WBP11P1, IGHVII-49-1, CH25H, RP11-640I15.2, SLC22A24, RP4-663N10.2, CH507-236L23.4, AC096579.13, KRTAP5-6, RP11-490K7.4, CCNY, RP11-476I15.6, TCEA1P1, OR56A5, AC127383.1, TBX20, MRPS36P5,
ZNF575, RP11-66C24.1, KRT82, CYCSP20, SLC5A9, OPN1MW, AC005229.7, CTC-303L1.1, PARP12, TTC16, RP11-218D6.3, PTPRH, DPRXP4, ACOXL, RP11-597A11.4, DIS3L2P1, OR10A6, OR10S1, OR1J4, GXYLT1P1, RPL31P41, RP11-142L1.3, CTC-471J1.10, TOMM22, OR1D2,
STYXL2, AC008427.2, AC018463.5, GAPDHP15, CTBP2P1, ZNF965P, PPP1R2P6, RP11-757O6.7, MRPL2, OR5H3P, FP325331.1, TTC29, FBXO16, RPLP1P6, MRPL2P1, DIRC3, RP11-486A14.1, CHD5, OR5G5P, RP11-269M20.1, RP11-93O14.1, ZSWIM5P2, CNTN2, AXDND1, NFX1,
RP1-161C16.1, RP11-548K12.5, TMEM239, FAM90A28P, RPS6P25, GH2, TRIM21, URGCP-MRPS24, TRMO, SLITRK1, RP11-58A17.2, RP11-501C14.7, RP11-347H15.5, SV2C, OR4C7P, LSG1, RP11-114H7.2, BMS1P16, MARK2P10, TTC8, TRBV9, RP11-160C18.2, RP11-690C23.3, TCEAL7, KATNBL1P4,
RP11-440I14.4, EEF1GP5, ZIK1, RPL7L1P13, GEMIN8P4, FUT2BP, RPSAP35, RP11-8J23.1, FRG2, BUB3P1, HIGD1B, PLCZ1, RPL5P9, AC002519.6, FBXL9P, CTC-235G5.2, RP11-120J4.1, EARS2, GAPDHP14, FIRRM, RP11-644F5.12, TCF24, RP1-8B22.2, RPL7AP7, EXD1,
HOXD3, NOP9, DRGX, NF1P9, HUNK, AC010980.2, CNPY1, IL36B, FMO11P, PPIP5K1, IGKV1D-17, RP11-698E18.1, CYP2W1, KCNIP3, AP000949.1, EEF1GP1, PCDHB11, ABCB11, RPEP1, KIAA2012, UBE2MP1, MS4A4E, STX18, OR13D3P, RP11-690C23.5,
CFAP300, AC104306.1, DMAC2, RHO, RP11-357G3.2, FAM90A20, CTD-3233P19.7, RP1-202I21.3, IK, RPL35P5, RP11-158O16.1, SMIM26, RPS2P4, KRTAP10-4, CLEC20A, RP11-33B1.1, AC005336.5, IQCB1, FFAR1, RP11-114H24.2, TRIM36, OR10D3, PTPRO, TRPT1, RP11-477G18.1
